Organism: Mus musculus (genes given as human orthologs)
Source: Harmonizome dataset MPO Gene-Phenotype Associations
Set type: phenotype
Association: gene-phenotype associations from phenotyping studies of knockout mice
Measurement: association by various assays depending on phenotype

Genes (31):
EN1 FGF17 PAX5 PAX2 TENM2 AP3B1 FGF8 VAC14 MID1 GLI3 OTX2 SUZ12 TAL2 NGFR LMX1B EN2 FGFR1 FOXB1 UNC5C CHRNB2 GBX2 OTX1 WNT1 KAT6B TFAP2D
CD247 IREB2 STRBP LRP6 DYRK1A POU4F2

Gene set: abnormal midbrain roof plate morphology
any structural anomaly of the mesencephalic roof plate, including the caudal and rostral part of the midbrain roof (Mammalian Phenotype Ontology, MP_0006103)
Link: http://www.informatics.jax.org/searches/Phat.cgi?id=MP:0006103
